GO Biological Process Annotations 2025
Organism: Homo sapiens
Source: Harmonizome
curated annotations of genes with biological processes

succinate transport: SLC13A2, SLC13A3, SLC13A5, SLC16A1, SLC25A10
  The directed movement of succinate, the dianion of ethane dicarboxylic acid, into, out of or within a cell, or between cells, by means of some agent such as a transporter or pore. (Gene Ontology, GO_0015744)
RNA import into mitochondrion: MRPL18, PNPT1, TOMM20, TOMM20L, TSTD1
  The directed movement of RNA from the cytoplasm into a mitochondrion. (Gene Ontology, GO_0035927)
positive regulation of amine transport: ACE2, CLTRN, GRK2, KCNB1, SLC18A3, STX1A
  Any process that activates, maintains or increases the frequency, rate or extent of the directed movement of amines into, out of or within a cell, or between cells, by means of some agent such as a transporter or pore. (Gene Ontology, GO_0051954)
pyrimidine nucleoside transport: SLC28A1, SLC28A2, SLC28A3, SLC29A1, SLC29A2, SLC29A3
  The directed movement of a pyrimidine nucleoside, a pyrimidine base covalently bonded to a ribose or deoxyribose sugar, into, out of or within a cell, or between cells, by means of some agent such as a transporter or pore. (Gene Ontology, GO_0015864)
adiponectin-activated signaling pathway: ADIPOQ, ADIPOR1, ADIPOR2, APPL1, APPL2, CSNK2B
  A series of molecular signals initiated by the binding of adiponectin to a receptor on the surface of a cell, and ending with regulation of a downstream cellular process, e.g. transcription. (Gene Ontology, GO_0033211)
diadenosine polyphosphate catabolic process: FHIT, NUDT10, NUDT11, NUDT3, NUDT4, NUDT4B
  The chemical reactions and pathways resulting in the breakdown of diadenosine polyphosphate, a derivative of the nucleoside adenosine with phosphate groups attached. (Gene Ontology, GO_0015961)
diadenosine pentaphosphate catabolic process: NUDT10, NUDT11, NUDT3, NUDT4, NUDT4B
membrane hyperpolarization: CFTR, KCNA5, KCNC2, KCTD7, SLC26A3
  The process in which membrane potential changes in the hyperpolarizing direction from the resting potential, usually from negative to more negative. (Gene Ontology, GO_0060081)
regulation of translational termination: ETF1, GSPT1, JMJD4, OGFOD1, SHFL, UPF1
  Any process that modulates the frequency, rate or extent of translational termination. (Gene Ontology, GO_0006449)
glyoxylate metabolic process: AGXT, AGXT2, GRHPR, HOGA1, HYI, MGAT4A
  The chemical reactions and pathways involving glyoxylate, the anion of glyoxylic acid, HOC-COOH. (Gene Ontology, GO_0046487)
positive regulation of fever generation: IL1B, PTGER3, PTGS2, TNF, TNFRSF11A, TNFSF11
  Any process that activates or increases the frequency, rate, or extent of fever generation. (Gene Ontology, GO_0031622)
COPI coating of Golgi vesicle: ARFGAP2, ARFGAP3, PTGES2, TMED10, TMED2, TMED9
  The addition of COPI proteins and adaptor proteins to Golgi membranes during the formation of transport vesicles, forming a vesicle coat. (Gene Ontology, GO_0048205)
positive regulation of protein neddylation: DCUN1D1, DCUN1D2, DCUN1D3, DCUN1D4, DCUN1D5
response to lithium ion: ADCY7, CDKN1B, FZR1, IMPA2, SLC13A2, SLC13A5
  Any process that results in a change in state or activity of a cell or an organism (in terms of movement, secretion, enzyme production, gene expression, etc.) as a result of a lithium (Li+) ion stimulus. (Gene Ontology, GO_0010226)
cytochrome metabolic process: AMBP, CYP2S1, CYP2U1, CYP2W1, CYP3A43, CYP4F11
amino-acid betaine biosynthetic process: ACADM, ALDH9A1, BBOX1, SHMT1, TMLHE
  The chemical reactions and pathways resulting in the formation of any betaine, the N-trimethyl derivative of an amino acid. (Gene Ontology, GO_0006578)
glucose-6-phosphate transport: SLC17A3, SLC37A1, SLC37A2, SLC37A3, SLC37A4
  The directed movement of glucose-6-phosphate into, out of or within a cell, or between cells, by means of some agent such as a transporter or pore. Glucose-6-phosphate is a monophosphorylated derivative of glucose with the phosphate group attached to C-6. (Gene Ontology, GO_0015760)
COPI-coated vesicle budding: ARFGAP2, ARFGAP3, PTGES2, TMED10, TMED2, TMED9
  The evagination of a Golgi membrane, resulting in formation of a COPI-coated vesicle. (Gene Ontology, GO_0035964)
positive regulation of focal adhesion disassembly: ARF6, DUSP3, IQSEC1, MAP4K4, MAPRE2, PIK3R1
L-histidine transmembrane transport: SLC25A29, SLC38A3, SLC38A5, SLC66A1, SLC7A1
  The directed movement of L-histidine across a membrane. (Gene Ontology, GO_0089709)
L-aspartate transmembrane transport: SLC1A1, SLC1A2, SLC1A3, SLC1A4, SLC1A5, SLC1A6
  The directed movement of L-aspartate across a membrane. (Gene Ontology, GO_0089712)
renal tubular secretion: ABCG2, ATP6V0A4, ATP6V1B1, CLN3, SLC22A6
  Secretion of substances from peritubular capillaries into the renal tubules to be incorporated subsequently into the urine. Substances that are secreted include organic anions, ammonia, potassium and drugs. (Gene Ontology, GO_0097254)
Rho-activating G protein-coupled receptor signaling pathway: ARHGEF1, ARHGEF12, GNA12, GNA13, P2RY8
isoleucine transport: SLC3A2, SLC43A1, SLC43A2, SLC7A5
peptidyl-serine dephosphorylation: DUSP12, PPM1F, PPP2CA, PPP2CB, PPP3CA, PPP5C
  The removal of phosphoric residues from peptidyl-O-phospho-L-serine to form peptidyl-serine. (Gene Ontology, GO_0070262)
cellular response to lithium ion: ADCY7, CDKN1B, FZR1, SLC13A2, SLC13A5
  Any process that results in a change in state or activity of a cell (in terms of movement, secretion, enzyme production, gene expression, etc.) as a result of a lithium (Li+) ion stimulus. (Gene Ontology, GO_0071285)
short-chain fatty acid catabolic process: ACADS, MCEE, PCCA, PCCB, PCK1, PCK2
  The chemical reactions and pathways resulting in the breakdown of fatty acids with a chain length of less than C6. (Gene Ontology, GO_0019626)
regulation of glucose mediated signaling pathway: PIH1D1, SMARCA4, SMARCB1, UBTF
L-arginine import across plasma membrane: SLC22A2, SLC47A1, SLC7A1, SLC7A2, SLC7A3
  The directed movement of L-arginine from outside of a cell, across the plasma membrane and into the cytosol. (Gene Ontology, GO_0097638)
glycosylceramide metabolic process: GAL3ST1, GBA3, LCT, NAT8, ST6GALNAC3, ST6GALNAC6
  The chemical reactions and pathways involving glycosylceramides, any compound formed by the replacement of the glycosidic hydroxyl group of a cyclic form of a monosaccharide (or derivative) by a ceramide group. (Gene Ontology, GO_0006677)
